Gene set: DG(20:4(8Z,11Z,14Z,17Z)/20:4(8Z,11Z,14Z,17Z)/0:0)
Species: Homo sapiens
Database: Harmonizome dataset HMDB Metabolites of Enzymes
Link: http://www.hmdb.ca/metabolites/HMDB07548
Set type: metabolite
Association: protein-metabolite associations by manual literature curation
Measurement: association by literature curation

Genes (120):
AGK, AKAP13, ARAF, ARHGAP29, ARHGAP45, ARHGEF2, ARHGEF28, AWAT1, AWAT2, BRAF, CDC42BPA, CDC42BPB, CDC42BPG, CDIPT, CDS1, CDS2, CEL, CHN1, CHN2, CHPT1, CIT, DAGLA, DAGLB, DEF8, DGAT1,
DGAT2, DGAT2L6, DGKA, DGKB, DGKD, DGKE, DGKG, DGKH, DGKI, DGKK, DGKQ, DGKZ, GAL3ST1, GMIP, KSR1, KSR2, LIPC, LIPE, LIPF, LIPG, LPL, MOGAT1, MOGAT2, MOGAT3, MYO9A,
MYO9B, PCYT1A, PDZD8, PGS1, PITPNM1, PLCB1, PLCB2, PLCB3, PLCB4, PLCD1, PLCD3, PLCD4, PLCE1, PLCG1, PLCG2, PLCH1, PLCH2, PLCZ1, PLEKHM1, PLEKHM1P1, PLEKHM3, PLPP1, PLPP2, PLPP3, PNLIP,
PNLIPRP1, PNLIPRP2, PNLIPRP3, PNPLA2, PNPLA3, PNPLA4, PRKCA, PRKCB, PRKCD, PRKCE, PRKCG, PRKCH, PRKCI, PRKCQ, PRKCZ, PRKD1, PRKD2, PRKD3, RACGAP1, RAF1, RAPGEF2, RASGRP1, RASGRP2, RASGRP3, RASGRP4,
RASSF1, RASSF5, ROCK1, ROCK2, SGMS1, SGMS2, SNTG1, STAC, STAC2, STAC3, TNS2, TRPC3, TRPC6, TRPC7, UNC13A, UNC13B, UNC13C, VAV1, VAV2, VAV3
